medulla oblongata basal plate mantle layer (part 2 of 2)
Mus musculus, Alliance of Genome Resources curated wild-type expression

Identifier: EMAPA:17558
Parent terms: part of medulla oblongata basal plate
Aspect: anatomical structure

Genes expressed here, continued:
- Mir207: (TS23, RNA in situ) PMID:21267068
- Mir210: (TS23, RNA in situ) PMID:21267068
- Mir218-1: (TS23, RNA in situ) PMID:21267068
- Mir218-2: (TS23, RNA in situ) PMID:21267068
- Mir296: (TS23, RNA in situ) PMID:21267068
- Mir297-1: (TS23, RNA in situ) PMID:21267068
- Mir297a-2: (TS23, RNA in situ) PMID:21267068
- Mir297a-3: (TS23, RNA in situ) PMID:21267068
- Mir297a-4: (TS23, RNA in situ) PMID:21267068
- Mir300: (TS23, RNA in situ) PMID:21267068
- Mir382: (TS23, RNA in situ) PMID:21267068
- Mir409: (TS23, RNA in situ) PMID:21267068
- Mir450-1: (TS23, RNA in situ) PMID:21267068
- Mir450-2: (TS23, RNA in situ) PMID:21267068
- Mir466: (TS23, RNA in situ) PMID:21267068
- Mir466b-1: (TS23, RNA in situ) PMID:21267068
- Mir466b-2 (microRNA 466b-2): (TS23, RNA in situ) PMID:21267068
- Mir466b-3: (TS23, RNA in situ) PMID:21267068
- Mir466b-4: (TS23, RNA in situ) PMID:21267068
- Mir466b-5: (TS23, RNA in situ) PMID:21267068
- Mir466b-6: (TS23, RNA in situ) PMID:21267068
- Mir466b-7: (TS23, RNA in situ) PMID:21267068
- Mir466b-8: (TS23, RNA in situ) PMID:21267068
- Mir466c-1: (TS23, RNA in situ) PMID:21267068
- Mir466c-2: (TS23, RNA in situ) PMID:21267068
- Mir466e: (TS23, RNA in situ) PMID:21267068
- Mir466g: (TS23, RNA in situ) PMID:21267068
- Mir654: (TS23, RNA in situ) PMID:21267068
- Mir665: (TS23, RNA in situ) PMID:21267068
- Mir668: (TS23, RNA in situ) PMID:21267068
- Mir669a-1: (TS23, RNA in situ) PMID:21267068
- Mir669a-10: (TS23, RNA in situ) PMID:21267068
- Mir669a-11: (TS23, RNA in situ) PMID:21267068
- Mir669a-12: (TS23, RNA in situ) PMID:21267068
- Mir669a-2 (microRNA 669a-2): (TS23, RNA in situ) PMID:21267068
- Mir669a-3: (TS23, RNA in situ) PMID:21267068
- Mir669a-4: (TS23, RNA in situ) PMID:21267068
- Mir669a-5: (TS23, RNA in situ) PMID:21267068
- Mir669a-6: (TS23, RNA in situ) PMID:21267068
- Mir669a-7: (TS23, RNA in situ) PMID:21267068
- Mir669a-8: (TS23, RNA in situ) PMID:21267068
- Mir669a-9: (TS23, RNA in situ) PMID:21267068
- Mir676: (TS23, RNA in situ) PMID:21267068
- Mir678: (TS23, RNA in situ) PMID:21267068
- Mir696: (TS23, RNA in situ) PMID:21267068
- Mmd2: (TS23, RNA in situ) PMID:21267068
- Mrgprd (MAS-related GPR, member D): (TS23, RNA in situ) PMID:21267068
- Mrgpre: (TS23, RNA in situ) PMID:21267068
- Mrpl54: (TS23, RNA in situ) PMID:21267068
- Mrps27: (TS23, RNA in situ) PMID:21267068
- Mtap: (TS23, RNA in situ) PMID:21267068
- Mtch2: (TS23, RNA in situ) PMID:21267068
- Mtmr6: (TS23, RNA in situ) PMID:21267068
- Mtus2 (microtubule associated tumor suppressor candidate 2): (TS23, RNA in situ) PMID:21267068
- Mxra7: (TS23, RNA in situ) PMID:21267068
- Myo10: (TS23, RNA in situ) PMID:21267068
- Myo16: (TS23, RNA in situ) PMID:21267068
- Ncbp2as2: (TS23, RNA in situ) PMID:21267068
- Ndel1: (TS23, RNA in situ) PMID:21267068
- Ndnf (neuron-derived neurotrophic factor): (TS23, RNA in situ) PMID:21267068
- Ndrg4 (N-myc downstream regulated gene 4): (TS23, RNA in situ) PMID:21267068
- Ndufa9 (NADH:ubiquinone oxidoreductase subunit A9): (TS23, RNA in situ) PMID:21267068
- Ndufs1: (TS23, RNA in situ) PMID:21267068
- Ndufs5-ps: (TS23, RNA in situ) PMID:21267068
- Nefl: (TS23, RNA in situ) PMID:21267068
- Nek1: (TS23, RNA in situ) PMID:21267068
- Nell2: (TS23, RNA in situ) PMID:21267068
- Neo1: (TS23, RNA in situ) PMID:21267068
- Neurod1: (TS23, RNA in situ) PMID:21267068
- Ngfr: (TS23, RNA in situ) PMID:21267068
- Ngly1: (TS23, RNA in situ) PMID:21267068
- Nkx6-1: (TS23, RNA in situ) PMID:21267068
- Nkx6-3: (TS23, RNA in situ) PMID:21267068
- Nmb: (TS23, RNA in situ) PMID:21267068
- Noc3l: (TS23, RNA in situ) PMID:21267068
- Nog: (TS23, RNA in situ) PMID:21267068
- Nos1: (TS23, RNA in situ) PMID:21267068
- Nova2: (TS23, RNA in situ) PMID:21267068
- Npas3: (TS23, RNA in situ) PMID:21267068
- Npc2: (TS23, RNA in situ) PMID:21267068
- Npnt: (TS23, RNA in situ) PMID:21267068
- Nptx1: (TS23, RNA in situ) PMID:21267068
- Npy: (TS23, RNA in situ) PMID:21267068
- Npy1r: (TS23, RNA in situ) PMID:21267068
- Npy2r: (TS23, RNA in situ) PMID:21267068
- Nr2f2: (TS23, RNA in situ) PMID:21267068
- Nr5a2 (nuclear receptor subfamily 5, group A, member 2): (TS23, RNA in situ) PMID:21267068
- Nradd: (TS23, RNA in situ) PMID:21267068
- Nrg1: (TS23, RNA in situ) PMID:21267068
- Nrip3: (TS23, RNA in situ) PMID:21267068
- Nrn1: (TS23, RNA in situ) PMID:21267068
- Nrp2: (TS23, RNA in situ) PMID:21267068
- Nrxn3: (TS23, RNA in situ) PMID:21267068
- Nt5dc2 (5'-nucleotidase domain containing 2): (TS23, RNA in situ) PMID:21267068
- Ntm: (TS23, RNA in situ) PMID:21267068
- Ntng2: (TS23, RNA in situ) PMID:21267068
- Ntrk1: (TS23, RNA in situ) PMID:21267068
- Ntrk3: (TS23, RNA in situ) PMID:21267068
- Nwd2 (NACHT and WD repeat domain containing 2): (TS23, RNA in situ) PMID:21267068
- Nxph1: (TS23, RNA in situ) PMID:21267068
- Nxph4: (TS23, RNA in situ) PMID:21267068
- Olig1: (TS23, RNA in situ) PMID:21267068
- Onecut1: (TS23, RNA in situ) PMID:21267068
- Onecut2: (TS23, RNA in situ) PMID:21267068
- Opcml: (TS23, RNA in situ) PMID:21267068
- Oprl1: (TS23, RNA in situ) PMID:21267068
- Osbpl3: (TS23, RNA in situ) PMID:21267068
- Osbpl5: (TS23, RNA in situ) PMID:21267068
- Osgin2: (TS23, RNA in situ) PMID:21267068
- P2rx2: (TS23, RNA in situ) PMID:21267068
- Pacrg: (TS23, RNA in situ) PMID:21267068
- Paral1: (TS23, RNA in situ) PMID:21267068
- Parm1: (TS23, RNA in situ) PMID:21267068
- Parvb: (TS23, RNA in situ) PMID:21267068
- Pax2: (TS23, RNA in situ) PMID:21267068
- Pax6: (TS23, RNA in situ) PMID:21267068
- Pax8: (TS23, RNA in situ) PMID:21267068
- Pcbp3: (TS23, RNA in situ) PMID:21267068
- Pcdh10: (TS23, RNA in situ) PMID:21267068
- Pcdh11x: (TS23, RNA in situ) PMID:21267068
- Pcdh20: (TS23, RNA in situ) PMID:21267068
- Pcdh7: (TS23, RNA in situ) PMID:21267068
- Pcdh9: (TS23, RNA in situ) PMID:21267068
- Pcdhb9: (TS23, RNA in situ) PMID:21267068
- Pcnx1: (TS23, RNA in situ) PMID:21267068
- Pcp4: (TS23, RNA in situ) PMID:21267068
- Pcyox1: (TS23, RNA in situ) PMID:21267068
- Pde3a: (TS23, RNA in situ) PMID:21267068
- Pdzrn4: (TS23, RNA in situ) PMID:21267068
- Pex10: (TS23, RNA in situ) PMID:21267068
- Pfkm: (TS23, RNA in situ) PMID:21267068
- Pfkp: (TS23, RNA in situ) PMID:21267068
- Pgpep1: (TS23, RNA in situ) PMID:21267068
- Pgrmc2: (TS23, RNA in situ) PMID:21267068
- Phf24: (TS23, RNA in situ) PMID:21267068
- Phlda1: (TS23, RNA in situ) PMID:21267068
- Pi16: (TS23, RNA in situ) PMID:21267068
- Pja2: (TS23, RNA in situ) PMID:21267068
- Pla2g5: (TS23, RNA in situ) PMID:21267068
- Plch2: (TS23, RNA in situ) PMID:21267068
- Plcl1: (TS23, RNA in situ) PMID:21267068
- Plcxd2: (TS23, RNA in situ) PMID:21267068
- Plk2: (TS23, RNA in situ) PMID:21267068
- Plpp2: (TS23, RNA in situ) PMID:21267068
- Plxdc2 (plexin domain containing 2): (TS23, RNA in situ) PMID:21267068
- Pmfbp1: (TS23, RNA in situ) PMID:21267068
- Pnma2: (TS23, RNA in situ) PMID:21267068
- Pnmt (phenylethanolamine-N-methyltransferase): (TS23, RNA in situ) PMID:21267068
- Pno1: (TS23, RNA in situ) PMID:21267068
- Polr2h (polymerase (RNA) II (DNA directed) polypeptide H): (TS23, RNA in situ) PMID:21267068
- Pou3f3: (TS23, RNA in situ) PMID:21267068
- Pou4f1: (TS23, RNA in situ) PMID:21267068
- Pou4f3: (TS23, RNA in situ) PMID:21267068
- Pou6f2: (TS23, RNA in situ) PMID:21267068
- Ppip5k2: (TS23, RNA in situ) PMID:21267068
- Ppp1r16b: (TS23, RNA in situ) PMID:21267068
- Ppp1r1c: (TS23, RNA in situ) PMID:21267068
- Prdx6: (TS23, RNA in situ) PMID:21267068
- Prickle1: (TS23, RNA in situ) PMID:21267068
- Prkab2 (protein kinase, AMP-activated, beta 2 non-catalytic subunit): (TS23, RNA in situ) PMID:21267068
- Prkar1b: (TS23, RNA in situ) PMID:21267068
- Prkg1: (TS23, RNA in situ) PMID:21267068
- Prlr: (TS23, RNA in situ) PMID:21267068
- Prox1: (TS23, RNA in situ) PMID:21267068
- Prrc2b: (TS23, RNA in situ) PMID:21267068
- Prune2: (TS23, RNA in situ) PMID:21267068
- Psen1: (TS23, RNA in situ) PMID:21267068
- Psma3: (TS23, RNA in situ) PMID:21267068
- Ptchd1: (TS23, RNA in situ) PMID:21267068
- Ptchd4: (TS23, RNA in situ) PMID:21267068
- Ptdss1: (TS23, RNA in situ) PMID:21267068
- Ptprk: (TS23, RNA in situ) PMID:21267068
- Ptprn: (TS23, RNA in situ) PMID:21267068
- Pyy: (TS23, RNA in situ) PMID:21267068
- Qki: (TS23, RNA in situ) PMID:21267068
- Rab21: (TS23, RNA in situ) PMID:21267068
- Rab27b: (TS23, RNA in situ) PMID:21267068
- Rab30: (TS23, RNA in situ) PMID:21267068
- Rab3d: (TS23, RNA in situ) PMID:21267068
- Rala: (TS23, RNA in situ) PMID:21267068
- Ramp3: (TS23, RNA in situ) PMID:21267068
- Rap1gds1: (TS23, RNA in situ) PMID:21267068
- Rapgef6: (TS23, RNA in situ) PMID:21267068
- Rasal2: (TS23, RNA in situ) PMID:21267068
- Rasgrf2: (TS23, RNA in situ) PMID:21267068
- Rbfox1: (TS23, RNA in situ) PMID:21267068
- Rbm46 (RNA binding motif protein 46): (TS23, RNA in situ) PMID:21267068
- Rcn1: (TS23, RNA in situ) PMID:21267068
- Ren1: (TS23, RNA in situ) PMID:21267068
- Reps1: (TS23, RNA in situ) PMID:21267068
- Resp18: (TS23, RNA in situ) PMID:21267068
- Rgcc: (TS23, RNA in situ) PMID:21267068
- Rgma: (TS23, RNA in situ) PMID:21267068
- Rgmb: (TS23, RNA in situ) PMID:21267068
- Rgs11: (TS23, RNA in situ) PMID:21267068
- Rgs4: (TS23, RNA in situ) PMID:21267068
- Rhob (ras homolog family member B): (TS23, RNA in situ) PMID:21267068
- Rit2: (TS23, RNA in situ) PMID:21267068
- Rnf150: (TS23, RNA in situ) PMID:21267068
- Rnpc3: (TS23, RNA in situ) PMID:21267068
- Robo1: (TS23, RNA in situ) PMID:21267068
- Robo3: (TS23, RNA in situ) PMID:21267068
- Rprm: (TS23, RNA in situ) PMID:21267068
- Rps6kl1: (TS23, RNA in situ) PMID:21267068
- Rtn4rl2: (TS23, RNA in situ) PMID:21267068
- Runx1 (runt related transcription factor 1): (TS23, RNA in situ) PMID:21267068
- Ryr1: (TS23, RNA in situ) PMID:21267068
- S100a10 (S100 calcium binding protein A10 (calpactin)): (TS23, RNA in situ) PMID:21267068
- S100a7a: (TS23, RNA in situ) PMID:21267068
- Sall1: (TS23, RNA in situ) PMID:21267068
- Sall3: (TS23, RNA in situ) PMID:21267068
- Samd7: (TS23, RNA in situ) PMID:21267068
- Saraf: (TS23, RNA in situ) PMID:21267068
- Sars1: (TS23, RNA in situ) PMID:21267068
- Sbf1: (TS23, RNA in situ) PMID:21267068
- Scd3: (TS23, RNA in situ) PMID:21267068
- Scg2: (TS23, RNA in situ) PMID:21267068
- Scn3b (sodium channel, voltage-gated, type III, beta): (TS23, RNA in situ) PMID:21267068
- Scrn1: (TS23, RNA in situ) PMID:21267068
- Scrt2: (TS23, RNA in situ) PMID:21267068
- Scyl1: (TS23, RNA in situ) PMID:21267068
- Sdk2: (TS23, RNA in situ) PMID:21267068
- Sec11a: (TS23, RNA in situ) PMID:21267068
- Selenom: (TS23, RNA in situ) PMID:21267068
- Sema6a: (TS23, RNA in situ) PMID:21267068
- Sema6d: (TS23, RNA in situ) PMID:21267068
- Serpina3k: (TS23, RNA in situ) PMID:21267068
- Serpina3m: (TS23, RNA in situ) PMID:21267068
- Serpina3n (serine (or cysteine) peptidase inhibitor, clade A, member 3N): (TS23, RNA in situ) PMID:21267068
- Serpinb6a: (TS23, RNA in situ) PMID:21267068
- Serpine2: (TS23, RNA in situ) PMID:21267068
- Sez6l2: (TS23, RNA in situ) PMID:21267068
- Sgcb: (TS23, RNA in situ) PMID:21267068
- Sgtb: (TS23, RNA in situ) PMID:21267068
- Sh3pxd2b: (TS23, RNA in situ) PMID:21267068
- Sh3rf2: (TS23, RNA in situ) PMID:21267068
- Shb: (TS23, RNA in situ) PMID:21267068
- Shc2: (TS23, RNA in situ) PMID:21267068
- Shf: (TS23, RNA in situ) PMID:21267068
- Shisa7: (TS23, RNA in situ) PMID:21267068
- Sipa1l2 (signal-induced proliferation-associated 1 like 2): (TS23, RNA in situ) PMID:21267068
- Slc10a4: (TS23, RNA in situ) PMID:21267068
- Slc12a5: (TS23, RNA in situ) PMID:21267068
- Slc13a2: (TS23, RNA in situ) PMID:21267068
- Slc16a14: (TS23, RNA in situ) PMID:21267068
- Slc17a6: (TS23, RNA in situ) PMID:21267068
- Slc17a8: (TS23, RNA in situ) PMID:21267068
- Slc18a3: (TS23, RNA in situ) PMID:21267068
- Slc1a3: (TS23, RNA in situ) PMID:21267068
- Slc22a13: (TS23, RNA in situ) PMID:21267068
- Slc22a3: (TS23, RNA in situ) PMID:21267068
- Slc22a8: (TS23, RNA in situ) PMID:21267068
- Slc24a3: (TS23, RNA in situ) PMID:21267068
- Slc25a1: (TS23, RNA in situ) PMID:21267068
- Slc25a2: (TS23, RNA in situ) PMID:21267068
- Slc25a30: (TS23, RNA in situ) PMID:21267068
- Slc2a13: (TS23, RNA in situ) PMID:21267068
- Slc30a3: (TS23, RNA in situ) PMID:21267068
- Slc30a4: (TS23, RNA in situ) PMID:21267068
- Slc35e1: (TS23, RNA in situ) PMID:21267068
- Slc35f1: (TS23, RNA in situ) PMID:21267068
- Slc36a1 (solute carrier family 36 (proton/amino acid symporter), member 1): (TS23, RNA in situ) PMID:21267068
- Slc38a1 (solute carrier family 38, member 1): (TS23, RNA in situ) PMID:21267068
- Slc3a2: (TS23, RNA in situ) PMID:21267068
- Slc44a1: (TS23, RNA in situ) PMID:21267068
- Slc44a5: (TS23, RNA in situ) PMID:21267068
- Slc4a3: (TS23, RNA in situ) PMID:21267068
- Slc5a7 (solute carrier family 5 (choline transporter), member 7): (TS23, RNA in situ) PMID:21267068
- Slc6a11: (TS23, RNA in situ) PMID:21267068
- Slc6a15: (TS23, RNA in situ) PMID:21267068
- Slc6a2: (TS23, RNA in situ) PMID:21267068
- Slc6a4: (TS23, RNA in situ) PMID:21267068
- Slc6a5: (TS23, RNA in situ) PMID:21267068
- Slc6a6: (TS23, RNA in situ) PMID:21267068
- Slc6a7: (TS23, RNA in situ) PMID:21267068
- Slc7a1: (TS23, RNA in situ) PMID:21267068
- Slc8a1: (TS23, RNA in situ) PMID:21267068
- Slf1 (SMC5-SMC6 complex localization factor 1): (TS23, RNA in situ) PMID:21267068
- Slitrk1: (TS23, RNA in situ) PMID:21267068
- Smad1: (TS23, RNA in situ) PMID:21267068
- Smad2: (TS23, RNA in situ) PMID:21267068
- Smad4: (TS23, RNA in situ) PMID:21267068
- Smdt1: (TS23, RNA in situ) PMID:21267068
- Sms: (TS23, RNA in situ) PMID:21267068
- Smyd5: (TS23, RNA in situ) PMID:21267068
- Snap29: (TS23, RNA in situ) PMID:21267068
- Snap91: (TS23, RNA in situ) PMID:21267068
- Sncg: (TS23, RNA in situ) PMID:21267068
- Snhg11: (TS23, RNA in situ) PMID:21267068
- Snurf: (TS23, RNA in situ) PMID:21267068
- Snw1: (TS23, RNA in situ) PMID:21267068
- Socs6: (TS23, RNA in situ) PMID:21267068
- Sod2: (TS23, RNA in situ) PMID:21267068
- Sorbs2: (TS23, RNA in situ) PMID:21267068
- Sorcs1: (TS23, RNA in situ) PMID:21267068
- Sorl1 (sortilin-related receptor, LDLR class A repeats-containing): (TS23, RNA in situ) PMID:21267068
- Sox2: (TS23, RNA in situ) PMID:21267068
- Sox4: (TS23, RNA in situ) PMID:21267068
- Sox8: (TS23, RNA in situ) PMID:21267068
- Sphkap: (TS23, RNA in situ) PMID:21267068
- Spon1: (TS23, RNA in situ) PMID:21267068
- Spred3: (TS23, RNA in situ) PMID:21267068
- Ssc5d: (TS23, RNA in situ) PMID:21267068
- Stambpl1 (STAM binding protein like 1): (TS23, RNA in situ) PMID:21267068
- Stat1: (TS23, RNA in situ) PMID:21267068
- Stat3: (TS23, RNA in situ) PMID:21267068
- Stau2: (TS23, RNA in situ) PMID:21267068
- Stim1: (TS23, RNA in situ) PMID:21267068
- Stk38 (serine/threonine kinase 38): (TS23, RNA in situ) PMID:21267068
- Stmn3: (TS23, RNA in situ) PMID:21267068
- Strap: (TS23, RNA in situ) PMID:21267068
- Stx12: (TS23, RNA in situ) PMID:21267068
- Stxbp2 (syntaxin binding protein 2): (TS23, RNA in situ) PMID:21267068
- Stxbp6: (TS23, RNA in situ) PMID:21267068
- Susd2: (TS23, RNA in situ) PMID:21267068
- Sv2b: (TS23, RNA in situ) PMID:21267068
- Syn2: (TS23, RNA in situ) PMID:21267068
- Synpr (synaptoporin): (TS23, RNA in situ) PMID:21267068
- Syt1: (TS23, RNA in situ) PMID:21267068
- Taco1: (TS23, RNA in situ) PMID:21267068
- Tal1: (TS23, RNA in situ) PMID:21267068
- Tbc1d19: (TS23, RNA in situ) PMID:21267068
- Tbca: (TS23, RNA in situ) PMID:21267068
- Tbx20: (TS23, RNA in situ) PMID:21267068
- Tcaf2 (TRPM8 channel-associated factor 2): (TS23, RNA in situ) PMID:21267068
- Tcerg1l: (TS23, RNA in situ) PMID:21267068
- Tcf25: (TS23, RNA in situ) PMID:21267068
- Tcf7l2: (TS23, RNA in situ) PMID:21267068
- Tfap2b: (TS23, RNA in situ) PMID:21267068
- Tfap2e: (TS23, RNA in situ) PMID:21267068
- Tgfa: (TS23, RNA in situ) PMID:21267068
- Them4: (TS23, RNA in situ) PMID:21267068
- Thsd7a: (TS23, RNA in situ) PMID:21267068
- Timm8b: (TS23, RNA in situ) PMID:21267068
- Tlcd3b: (TS23, RNA in situ) PMID:21267068
- Tle2 (transducin-like enhancer of split 2): (TS23, RNA in situ) PMID:21267068
- Tle4: (TS23, RNA in situ) PMID:21267068
- Tln2: (TS23, RNA in situ) PMID:21267068
- Tlx1: (TS23, RNA in situ) PMID:21267068
- Tmem145: (TS23, RNA in situ) PMID:21267068
- Tmem50b: (TS23, RNA in situ) PMID:21267068
- Tmem59 (transmembrane protein 59): (TS23, RNA in situ) PMID:21267068
- Tmem87b: (TS23, RNA in situ) PMID:21267068
- Tmtc1: (TS23, RNA in situ) PMID:21267068
- Tmx2: (TS23, RNA in situ) PMID:21267068
- Tnc: (TS23, RNA in situ) PMID:21267068
- Tnks: (TS23, RNA in situ) PMID:21267068
- Tnr: (TS23, RNA in situ) PMID:21267068
- Tox3: (TS23, RNA in situ) PMID:21267068
- Tpd52: (TS23, RNA in situ) PMID:21267068
- Tpm1: (TS23, RNA in situ) PMID:21267068
- Tppp3: (TS23, RNA in situ) PMID:21267068
- Tprg1l: (TS23, RNA in situ) PMID:21267068
- Trank1: (TS23, RNA in situ) PMID:21267068
- Trim24: (TS23, RNA in situ) PMID:21267068
- Trim36: (TS23, RNA in situ) PMID:21267068
- Trim9: (TS23, RNA in situ) PMID:21267068
- Trmt10c: (TS23, RNA in situ) PMID:21267068
- Trnp1 (TMF1-regulated nuclear protein 1): (TS23, RNA in situ) PMID:21267068
- Trps1 (transcriptional repressor GATA binding 1): (TS23, RNA in situ) PMID:21267068
- Tshz1: (TS23, RNA in situ) PMID:21267068
- Tspan7 (tetraspanin 7): (TS23, RNA in situ) PMID:21267068
- Tspan9: (TS23, RNA in situ) PMID:21267068
- Ttbk2: (TS23, RNA in situ) PMID:21267068
- Ttl: (TS23, RNA in situ) PMID:21267068
- Ttll12: (TS23, RNA in situ) PMID:21267068
- Txlnb: (TS23, RNA in situ) PMID:21267068
- Txnrd1: (TS23, RNA in situ) PMID:21267068
- Ube2g1: (TS23, RNA in situ) PMID:21267068
- Ube2j1: (TS23, RNA in situ) PMID:21267068
- Ube4a: (TS23, RNA in situ) PMID:21267068
- Ubr5: (TS23, RNA in situ) PMID:21267068
- Ufsp1: (TS23, RNA in situ) PMID:21267068
- Ugt1a10: (TS23, RNA in situ) PMID:21267068
- Unc13c: (TS23, RNA in situ) PMID:21267068
- Unc5c: (TS23, RNA in situ) PMID:21267068
- Unc5d: (TS23, RNA in situ) PMID:21267068
- Uqcrc1: (TS23, RNA in situ) PMID:21267068
- Urm1: (TS23, RNA in situ) PMID:21267068
- Utrn: (TS23, RNA in situ) PMID:21267068
- Vat1l: (TS23, RNA in situ) PMID:21267068
- Vav3: (TS23, RNA in situ) PMID:21267068
- Vstm2a: (TS23, RNA in situ) PMID:21267068
- Vstm2b: (TS23, RNA in situ) PMID:21267068
- Vsx2: (TS23, RNA in situ) PMID:21267068
- Vti1b (vesicle transport through interaction with t-SNAREs 1B): (TS23, RNA in situ) PMID:21267068
- Vwa5b2: (TS23, RNA in situ) PMID:21267068
- Washc5 (WASH complex subunit 5): (TS23, RNA in situ) PMID:21267068
- Wnt5b: (TS23, RNA in situ) PMID:21267068
- Yju2: (TS23, RNA in situ) PMID:21267068
- Ywhab (tyrosine 3-monooxygenase/tryptophan 5-monooxygenase activation protein, beta polypeptide): (TS23, RNA in situ) PMID:21267068
- Zbtb7c: (TS23, RNA in situ) PMID:21267068
- Zcchc12: (TS23, RNA in situ) PMID:21267068
- Zcchc3: (TS23, RNA in situ) PMID:21267068
- Zdbf2: (TS23, RNA in situ) PMID:21267068
- Zdhhc24: (TS23, RNA in situ) PMID:21267068
- Zeb2 (zinc finger E-box binding homeobox 2): (TS23, RNA in situ) PMID:21267068
- Zfat: (TS23, RNA in situ) PMID:21267068
- Zfhx3: (TS23, RNA in situ) PMID:21267068
- Zfhx4 (zinc finger homeodomain 4): (TS23, RNA in situ) PMID:21267068
- Zfp36l1: (TS23, RNA in situ) PMID:21267068
- Zfp46 (zinc finger protein 46): (TS23, RNA in situ) PMID:21267068
- Zfp462: (TS23, RNA in situ) PMID:21267068
- Zfp647: (TS23, RNA in situ) PMID:21267068
- Zfpm2 (zinc finger protein, multitype 2): (TS23, RNA in situ) PMID:21267068
- Zfr: (TS23, RNA in situ) PMID:21267068
- Zic1: (TS23, RNA in situ) PMID:21267068
- Zim1: (TS23, RNA in situ) PMID:21267068
- Zmat4: (TS23, RNA in situ) PMID:21267068
